Organism: Homo sapiens
Source: Harmonizome dataset PFOCR Pathway Figure Associations 2024
Set type: pathway
Association: protein-pathway associations extracted from figures in published literature
Measurement: association by literature curation

Genes (9):
- POSTN (periostin)
- INA (internexin neuronal intermediate filament protein alpha)
- PNN (pinin, desmosome associated protein)
- BSG (basigin (Ok blood group))
- MAVS (mitochondrial antiviral signaling protein)
- JUP (junction plakoglobin)
- HACL2 (2-hydroxyacyl-CoA lyase 2)
- SLC14A2 (solute carrier family 14 member 2)
- DCHS2 (dachsous cadherin-related 2)

Set: PMC3108840__F7
Functional pathway analysis of glycoproteins overexpressed in PC3-ML2 (Pathway Figure Optical Character Recognition, )
Study: PMC3108840
Link: https://pfocr.wikipathways.org/figures/PMC3108840__F7.html
